Organism: Homo sapiens
Source: Gene Ontology annotations
Aspect: molecular function
Evidence codes: IBA biological aspect of ancestor; IDA direct assay; IEA electronic annotation

Genes annotated directly (6):
- RC3H1 (ring finger and CCCH-type domains 1): enables, IDA (has input ComplexPortal:CPX-2771; part of nuclear-transcribed mRNA catabolic process, deadenylation-dependent decay) PMID:28165457
- RC3H2 (ring finger and CCCH-type domains 2): enables, IEA
- SRSF3 (serine and arginine rich splicing factor 3): enables, IDA PMID:32440474
- ZFP36 (ZFP36 zinc finger CCCH-type): enables, IDA PMID:12748283; IBA
- ZFP36L1 (ZFP36 like 1 zinc finger CCCH-type): enables, IBA
- ZFP36L2 (ZFP36 like 2 zinc finger CCCH-type): enables, IBA

GO term: protein-RNA sequence-specific adaptor activity
A protein adaptor activity characterized by the capacity to selectively recognize and interact with RNA molecules in a sequence-specific manner. Entities possessing this activity typically exhibit discerning binding preferences for specific nucleotide sequences within RNA molecules, enabling the identification and engagement of distinct RNA motifs or structural elements. This function is integral to various biological processes, including RNA processing, transport, and regulatory mechanisms, contributing to the specificity and precision of cellular RNA-related activities.
Identifier: GO:0160134
Parent terms: is a protein-RNA adaptor activity
